Disease: brain stem glioma
Species: Homo sapiens
Database: Alliance of Genome Resources disease annotations
Description: A brain stem cancer that is characterized by mass lesion of the brainstem, associated cranial nerve nuclei and long tracts, has material basis in abnormally proliferating cells, derives from glial cells.
Identifier: DOID:4202
Synonyms: brainstem neuroglial tumor
Parent terms: is a brain glioma; is a high grade glioma; is a brain stem cancer
Evidence codes: IEP expression pattern

Associated genes (1):
- PDGFRA (platelet derived growth factor receptor alpha): marker, IEP PMID:20197468
